# monocarboxylate:sodium symporter activity

Organism: Homo sapiens
Source: Harmonizome dataset GO Molecular Function Annotations 2025
Set type: molecular function
Association: gene-molecular function associations from curated gene annotations
Measurement: association by literature curation

Genes (14):
- SLC6A11 (solute carrier family 6 member 11)
- SLC6A1 (solute carrier family 6 member 1)
- SLC6A8 (solute carrier family 6 member 8)
- SLC10A3 (solute carrier family 10 member 3)
- SLC6A6 (solute carrier family 6 member 6)
- SLC6A12 (solute carrier family 6 member 12)
- SLC6A13 (solute carrier family 6 member 13)
- SLC5A8 (solute carrier family 5 member 8)
- SLC10A1 (solute carrier family 10 member 1)
- SLC10A5 (solute carrier family 10 member 5)
- SLC10A2 (solute carrier family 10 member 2)
- SLC10A4 (solute carrier family 10 member 4)
- SLC10A6 (solute carrier family 10 member 6)
- SLC5A12 (solute carrier family 5 member 12)

Link: http://amigo.geneontology.org/amigo/term/GO:0140161
